death-inducing signaling complex
Homo sapiens, Harmonizome dataset COMPARTMENTS Text-mining Protein Localization Evidence Scores

A protein complex formed by the association of signaling proteins with a death receptor upon ligand binding. The complex includes procaspases and death domain-containing proteins in addition to the ligand-bound receptor, and may control the activation of caspases 8 and 10. (Gene Ontology, GO_0031264)

Set type: cellular component
Association: protein-cellular component associations from automated text-mining of biomedical literature
Measurement: association by text-mining

Genes (89):
CASP8 FADD TNFSF10 CFLAR FASLG CASP10 TRADD RIPK1 TNFRSF1A AATF CASP3 FAF1 TNFRSF10A TNFRSF10B CASP9 XIAP PEA15 BCL2L1 CARD17P DIABLO TNFRSF10C CASP2 DEDD TNF APAF1
DOP1A CRADD BIRC2 AKT1 TRAF2 CASP8AP2 MLKL BAX MADD ABCF1 PARP1 BABAM2 STYK1 MAPK8 SCAF11 BFAR CD40LG JUN HTRA2 TNFRSF10D SMPD1 MKRN1 BID TP53 GMDS
EGFR MINDY3 EN1 APBB2 ARAP1 TMEM43 BIRC5 PRPF31 IL1B TNFSF12 BIRC3 CASP7 MET CUL3 STAP2 CASP5 SCYL1 TNFRSF6B TRAF6 NUCB2 RHD CD40 PTEN SMG1 RIPK3
TNFRSF25 CALM2 CALM3 CALM1 TP73 ING4 TIAL1 NEDD8 MTDH UBD PTPN6 NGDN SUMO1 BTK
